# oculocerebrorenal syndrome

Organism: Mus musculus
Source: Alliance of Genome Resources disease annotations
Evidence codes: IEA electronic annotation; TAS traceable author statement

A syndrome that has material basis in mutation in the OCRL gene on chromosome Xq26 and that is characterized by hydrophthalmia, cataract, mental retardation, vitamin D-resistant rickets, amino aciduria, and reduced ammonia production by the kidney.

Associated genes (1):
- Ocrl (OCRL, inositol polyphosphate-5-phosphatase): implicated via orthology, IEA based on OCRL (Hsa), ocrl (Dre)

Shown not to apply (1):
- Ocrl : not implicated, TAS (Ocrl<tm1Nbm>) PMID:9593760

Further genes annotated to more specific terms (1):
Cldn19

Identifier: DOID:1056
Synonyms: cerebro oculo renal syndrome; cerebrooculorenal syndrome; Lowe Bickel syndrome; Lowe disease; Lowe oculocerebrorenal syndrome; Lowe syndrome
Parent terms: is a X-linked recessive disease; is a syndrome; is a renal tubular transport disease; is a Metabolic Brain Diseases, Inborn; is a Amino Acid Transport Disorders, Inborn; is a Multiple Abnormalities
Child terms with annotated genes: renal hypomagnesemia 5 with ocular involvement (1)
